Set: myelodysplastic
Species: Homo sapiens
Database: Harmonizome dataset GeneRIF Biological Term Annotations
Set type: biological term
Association: gene-biological term associations from literature-supported statements describing functions of genes
Measurement: association by literature curation

Genes (249):
OIP5, ADAM8, MDM2, KDM6B, HBFQTL4, GSTP1, CXXC4, P2RX7, CD69, NBN, GAB2, KDM1A, GNAS, C3, TNFRSF1B, RPL23, ASXL1, PIWIL2, IL7, CFLAR, CEBPA, ERG, EPO, MAPK1, MIR17,
JAK2, HSP90AA1, NOS2, INPP5D, FLT1, HLA-DRB1, LYN, CD38, PTPN11, HOXA9, SOX7, MYC, PARK7, IRS2, DAPK1, IRF1, CD44, GSTM1, NPPB, DNMT3A, MGMT, IDH2, BCL2, MNDA, POGLUT1,
CXCL12, ATG3, CD226, CBL, MMP9, BAP1, CREB1, MIR34B, KMT2A, PRDM16, E2F1, MIRLET7A1, EIF2AK2, JARID2, PIGA, BCOR, CASP3, MIR145, FOS, THPO, DIDO1, HAMP, EED, IL32, TET2,
MIR146A, BTK, MSI2, ZMYND10, U2AF1, DDX43, H3-3A, SLC22A5, IDH1, IL3RA, RAD52, LEPQTL1, CD80, PSIP1, RAP1A, DLK1, CSF2RA, CCNA1, MIR221, CXCL10, NF1, HMGB1, FLT3, SF3B1, ADIPOQ,
AURKB, MIR20A, CD40, CCND1, TLR4, NQO1, CDKN2B, MCL1, SALL4, HOXD13, BIRC5, ETS1, ETV6, AURKC, IL27RA, GATA1, RING1, NPM1, MPL, CDKN2A, CRBN, TP63, CXCR4, NFKB1, MAPK14,
BCORL1, PCNA, MVP, NOX4, RAP1GAP, LIG1, FZD9, MIR124-1, TP53, VEGFA, SRSF2, ID4, TNF, FHIT, WT1, MN1, CSF3, TNFRSF1A, MIR150, HRAS, CD47, CD33, FCGR3A, TP73, H2AX,
EGR1, BAALC, PTPN6, VHL, GATA2, SEPTIN2, IGF1R, FAS, STAT3, CDKN1C, MAD1L1, SPARC, GFI1, NME4, GSTT1, MIR210, PDCD1LG2, KRAS, AKT1, CSF3R, FGF2, CD40LG, FTL, HIF1A, PLCB1,
MT-CO1, ITGA2B, TERT, ELANE, PDCD1, DDIT3, CDKN1A, ZFPM2, ATM, USF2, RUNX1, MDS2, PAFAH1B1, NUMB, FTMT, ARHGAP26, DAXX, ANGPT1, G6PC3, BMI1, ITGA5, EZH2, IGFBP3, MCM2, JAK3,
IER3, MEFV, NUP98, NRAS, MIR22, ANG, MSH3, HSPA1B, FTH1, APAF1, CD274, SETBP1, ERCC1, CTBP1, MIR21, HFE, DAB2, MECOM, TAF7L, PTGS2, ITGB3, PIK3CA, TWIST1, DOCK4, UHMK1,
CALCA, TGFB1, CD34, TJP1, IL6, KIT, EPOR, BCL2L10, PLK2, MIR155, TLR9, MIR125B1, CXXC5, MAPK3, TERC, RAP1B, PTK2, MYD88, ABCB1, ATRX, MIR222, PTEN, AHSG, TNFSF10
